# Galloway-Mowat syndrome 4

Organism: Drosophila melanogaster
Source: Alliance of Genome Resources disease annotations
Evidence codes: IEA electronic annotation

A Galloway-Mowat syndrome that has material basis in homozygous or compound heterozygous mutation in the TP53RK gene on chromosome 20q13.

Associated genes (1):
- Tcs5 (Threonyl-carbamoyl synthesis 5): implicated via orthology, IEA based on TP53RK (Hsa)

Identifier: DOID:0080246
Synonyms: GAMOS4; TP53RK-RELATED CONDITION
Parent terms: is a autosomal recessive disease; is a Galloway-Mowat syndrome
